Organism: Mus musculus
Source: Alliance of Genome Resources curated wild-type expression
Aspect: anatomical structure

Genes expressed here (46):
- Mia (MIA SH3 domain containing): (TS23, RNA in situ) PMID:21267068
- Cytl1 (cytokine-like 1): (TS23, RNA in situ) PMID:21267068
- Gsc (goosecoid homeobox): (TS23, RNA in situ) PMID:9566956
- P4ha3 (procollagen-proline, 2-oxoglutarate 4-dioxygenase (proline 4-hydroxylase), alpha polypeptide III): (TS23, RNA in situ) PMID:21267068
- Kank1 (KN motif and ankyrin repeat domains 1): (TS23, RNA in situ) PMID:21267068
- Abtb2 (ankyrin repeat and BTB domain containing 2): (TS23, RNA in situ) PMID:21267068
- Cspg4 (chondroitin sulfate proteoglycan 4): (TS23, RNA in situ) PMID:21267068
- Col8a1 (collagen, type VIII, alpha 1): (TS23, RNA in situ) PMID:21267068
- Ss18l2 (SS18, nBAF chromatin remodeling complex subunit like 2): (TS23, RNA in situ) PMID:21267068
- Stard3nl (STARD3 N-terminal like): (TS23, RNA in situ) PMID:21267068
- Ssr1 (signal sequence receptor, alpha): (TS23, RNA in situ) PMID:21267068
- Fry (FRY microtubule binding protein): (TS23, RNA in situ) PMID:21267068
- Fzd9 (frizzled class receptor 9): (TS23, RNA in situ) PMID:21267068
- Bmp5 (bone morphogenetic protein 5): (TS23, RNA in situ) PMID:21267068
- Trps1 (transcriptional repressor GATA binding 1): (TS23, RNA in situ) PMID:21267068
- Eme1 (essential meiotic structure-specific endonuclease 1): (TS23, RNA in situ) PMID:21267068
- Fgfrl1 (fibroblast growth factor receptor-like 1): (TS23, RNA in situ) PMID:21267068
- Slc35e3 (solute carrier family 35, member E3): (TS23, RNA in situ) PMID:21267068
- Col2a1 (collagen, type II, alpha 1): (TS23, RNA in situ) PMID:21267068
- Fkbp9 (FK506 binding protein 9): (TS23, RNA in situ) PMID:21267068
- Bmpr1b (bone morphogenetic protein receptor, type 1B): (TS23, RNA in situ) PMID:7750489
- Haus4 (HAUS augmin-like complex, subunit 4): (TS23, RNA in situ) PMID:21267068
- Bcl9l (B cell CLL/lymphoma 9-like): (TS23, RNA in situ) PMID:21267068
- Col9a1 (collagen, type IX, alpha 1): (TS23, RNA in situ) PMID:21267068
- Zc3h18 (zinc finger CCCH-type containing 18): (TS23, RNA in situ) PMID:21267068
- Chad (chondroadherin): (TS23, RNA in situ) PMID:21267068
- Tmem50b (transmembrane protein 50B): (TS23, RNA in situ) PMID:21267068
- Pkd1 (polycystin 1, transient receptor potential channel interacting): (TS25, RNA in situ) PMID:10213389; (TS24, RNA in situ) PMID:10213389
- Erg (ETS transcription factor): (TS23, RNA in situ) PMID:21267068
- Clint1 (clathrin interactor 1): (TS23, RNA in situ) PMID:21267068
- Ndrg2 (N-myc downstream regulated gene 2): (TS23, RNA in situ) PMID:21267068
- Ucma: (TS28, knock-in reporter) PMID:22155508
- Runx1 (runt related transcription factor 1): (TS23, RNA in situ) PMID:21267068
- Tox (thymocyte selection-associated high mobility group box): (TS23, RNA in situ) PMID:21267068
- Slc26a7 (solute carrier family 26, member 7): (TS23, RNA in situ) PMID:21267068
- Wwp2 (WW domain containing E3 ubiquitin protein ligase 2): (TS23, RNA in situ) PMID:21267068
- Matn1: (TS23, RNA in situ) PMID:21267068
- Thsd4 (thrombospondin, type I, domain containing 4): (TS23, RNA in situ) PMID:21267068
- Trpv4 (transient receptor potential cation channel, subfamily V, member 4): (TS23, RNA in situ) PMID:21267068
- Tnfaip8 (tumor necrosis factor, alpha-induced protein 8): (TS23, RNA in situ) PMID:21267068
- H2-T22 (histocompatibility 2, T region locus 22): (TS23, RNA in situ) PMID:21267068
- Ccn2 (cellular communication network factor 2): (TS23, RNA in situ) PMID:21267068
- Rab11fip4 (RAB11 family interacting protein 4 (class II)): (TS23, RNA in situ) PMID:21267068
- Rps6ka6 (ribosomal protein S6 kinase A6): (TS23, RNA in situ) PMID:21267068
- Col27a1 (collagen, type XXVII, alpha 1): (TS23, RNA in situ) PMID:21267068
- Acot6 (acyl-CoA thioesterase 6): (TS23, RNA in situ) PMID:21267068

Structure: cricoid cartilage
Identifier: EMAPA:18696
Parent terms: is a respiratory system cartilage; part of respiratory system connective tissue
